# familial febrile seizures 11

Organism: Xenopus tropicalis
Source: Alliance of Genome Resources disease annotations
Evidence codes: IEA electronic annotation

A familial febrile seizures that has material basis in homozygous mutation in the CPA6 gene on chromosome 8p13.2.

Associated genes (1):
- cpa6 (carboxypeptidase A6): implicated via orthology, IEA based on CPA6 (Hsa)

Identifier: DOID:0111308
Synonyms: familial febrile convulsions 11; FEB11
Parent terms: is a familial febrile seizures
